Phenotype: Abnormal liver function tests during pregnancy
Species: Homo sapiens
Database: Human Phenotype Ontology gene annotations
Identifier: HP:0200148
Parent terms: is a Elevated circulating hepatic transaminase concentration

Genes with this phenotype in their diseases (2):
- ABCB4 (ATP binding cassette subfamily B member 4): cholestasis, intrahepatic, of pregnancy, 3 (OMIM:614972)
- ATP8B1 (ATPase phospholipid transporting 8B1): cholestasis, intrahepatic, of pregnancy, 1 (OMIM:147480)
